Organism: Aspergillus nidulans FGSC A4
Source: Gene Ontology annotations
Aspect: molecular function
Evidence codes: IBA biological aspect of ancestor; IEA electronic annotation

Genes annotated directly (1):
- ppe1 (carboxylesterase-mitochondrial 37S ribosomal protein YmS2): enables, IBA; IEA

GO term: protein methylesterase activity
Catalysis of the reaction: protein amino acid methyl ester + H2O = protein amino acid + methanol.
Identifier: GO:0051723
Synonyms: protein carboxylic ester hydrolase activity
Parent terms: is a carboxylic ester hydrolase activity; is a catalytic activity, acting on a protein
